Gene list: GLRDL(WBbt:0004786)
Species: Caenorhabditis elegans
Database: WormEnrichr library Anatomic Associations WormBase 2018
Set type: genes associated with an anatomical structure

Genes (10):
- add-1 (Adducin-related protein 1;Class II aldolase/adducin N-terminal domain-containing protein)
- ncam-1 (NCAM (neural cell adhesion molecule) homolog)
- egl-6 (G-protein coupled receptors family 1 profile domain-containing protein)
- nep-2 (Neprilysin-2)
- snf-11 (Transporter)
- lgc-55 (Ligand-Gated ion Channel)
- dig-1 (Mesocentin)
- mig-6 (Papilin)
- fbl-1 (Fibulin-1)
- unc-46 (Lysosome-associated membrane glycoprotein 5)
